microRNA set: negative regulation of osteoclast differentiation
Species: Homo sapiens
Database: miEAA, miRPathDB GO Biological process mature

microRNAs (3):
- hsa-miR-486-5p
- hsa-miR-200a-5p
- hsa-miR-223-3p
